Organism: Mus musculus
Source: Gene Ontology annotations
Aspect: biological process
Evidence codes: IBA biological aspect of ancestor; IEA electronic annotation; IGI genetic interaction; IMP mutant phenotype; ISO sequence orthology

Genes annotated directly (8):
- Sox1 (SRY (sex determining region Y)-box 1): acts upstream of or within, IMP (occurs in foregut-midgut junction mesenchyme) PMID:15882093; IMP (occurs in olfactory tubercle) PMID:15882093
- Gbx2 (gastrulation brain homeobox 2): acts upstream of or within, IMP (occurs in telencephalon; results in development of cholinergic neuron) PMID:21048141
- Rapgef2 (Rap guanine nucleotide exchange factor (GEF) 2): involved in, IMP PMID:19453629
- Fgf8 (fibroblast growth factor 8): involved in, ISO; IEA
- Lhx6 (LIM homeobox protein 6): acts upstream of or within, IGI with Lhx8 (occurs in forebrain; results in development of cholinergic neuron) PMID:15217369 | involved in, IBA; IEA
- Gnaq (guanine nucleotide binding protein, alpha q polypeptide): acts upstream of or within, IMP PMID:15340067
- Lhx8 (LIM homeobox protein 8): acts upstream of or within, IGI with Lhx6 (occurs in forebrain; results in development of cholinergic neuron) PMID:15217369 | involved in, IBA; IEA
- Tfap2a (transcription factor AP-2, alpha): acts upstream of or within, IMP (occurs in forebrain; results in development of CNS neuron (sensu Vertebrata)) PMID:10803593

Further genes annotated to more specific terms (30):
- Nrp1 (neuropilin 1)
- Ndnf (neuron-derived neurotrophic factor)
- Fezf2 (Fez family zinc finger 2)
- Drd2 (dopamine receptor D2)
- Atg7 (autophagy related 7)
- Sema3a (sema domain, immunoglobulin domain (Ig), short basic domain, secreted, (semaphorin) 3A)
- Nhlh2 (nescient helix loop helix 2)
- Adat2 (adenosine deaminase, tRNA-specific 2)
- Ubb (ubiquitin B)
- Sema3e (sema domain, immunoglobulin domain (Ig), short basic domain, secreted, (semaphorin) 3E)
- Ogdh (oxoglutarate (alpha-ketoglutarate) dehydrogenase (lipoamide))
- Uqcrq (ubiquinol-cytochrome c reductase, complex III subunit VII)
- Slc4a10 (solute carrier family 4, sodium bicarbonate cotransporter-like, member 10)
- Rac3 (Rac family small GTPase 3)
- Drd1 (dopamine receptor D1)
- Plxna1 (plexin A1)
- Dclk2 (doublecortin-like kinase 2)
- Dcx (doublecortin)
- Cntn2 (contactin 2)
- Fgfr2 (fibroblast growth factor receptor 2)
- Nrp2 (neuropilin 2)
- Adat3 (adenosine deaminase, tRNA-specific 3)
- Zmiz1 (zinc finger, MIZ-type containing 1)
- Plxna3 (plexin A3)
- Disc1 (disrupted in schizophrenia 1)
- Foxg1 (forkhead box G1)
- Arx (aristaless related homeobox)
- Rac1 (Rac family small GTPase 1)
- Atp7a (ATPase, copper transporting, alpha polypeptide)
- Scyl2 (SCY1-like 2 (S. cerevisiae))

GO term: forebrain neuron development
The process whose specific outcome is the progression of a neuron that resides in the forebrain, from its initial commitment to its fate, to the fully functional differentiated cell.
Identifier: GO:0021884
Parent terms: is a central nervous system neuron development; part of forebrain neuron differentiation
Child terms with annotated genes: pyramidal neuron development (15); hypothalamus gonadotrophin-releasing hormone neuron development (9); cerebral cortex GABAergic interneuron development (8)
